Organism: Homo sapiens
Source: Enrichr library Rummagene kinases
Set type: gene sets mined from supplementary tables of open-access papers
Resource: https://rummagene.com/

Genes (752):
ABCC10, ABHD16A, ACAD10, ACADL, ACADM, ACD, ACOXL, ADAMTS14, ADAT2, ADM, ADRA2B, AFF3, AGA, AGER, AGPAT1, AIF1, AIFM2, AIFM3, ALDH2, AMPD3, ANKHD1, ANKHD1-EIF4EBP3, APBB3, APEX1, APOL1,
APOL2, APOL3, APOL4, APOM, ARHGEF2, ARHGEF39, ARHGEF40, ARID5A, ARL5C, ASH1L, ASTL, ASXL1, ATF6B, ATP6V1F, ATP6V1G2, ATXN2, BAG6, BBS5, BCL2L10, BCL2L11, BET1, BGLAP, BICRAL, BLOC1S6, BNC2,
BPIFA1, BPIFA2, BPIFA3, BPIFB1, BPIFB2, BPIFB3, BPIFB4, BPIFB6, BRAP, BTF3L4, BTNL2, BUB1, C2, C4A, C4B, C4B_2, CA9, CAAP1, CACNB1, CALCR, CALU, CARMIL2, CBX1, CC2D1B, CCBE1,
CCDC107, CCDC116, CCDC136, CCIN, CCNB1IP1, CCND2, CCR4, CD14, CD72, CD8A, CD8B, CD8B2, CDC27, CDH1, CDH2, CDH3, CDK12, CDK5RAP3, CENPT, CEP250, CER1, CFAP210, CFB, CHD8, CHMP3,
CHRNA9, CHST10, CHTF8, CIAO1, CLDN20, CLIC1, CLK2, CLTA, CNPY3, COBL, COG8, COL1A2, COMMD7, COPZ2, CPS1, CRACR2A, CREB3, CRIP3, CRKL, CRTAP, CSNK2B, CTCF, CTRL, CUL7, CUL9,
CWC25, CXXC5, CYP21A1P, CYP21A2, CYSTM1, DAP3, DDAH2, DDC, DDX28, DDX39B, DENND5A, DERPC, DLK2, DMRTA1, DMXL2, DNAJC18, DND1, DNMT3B, DNPH1, DPEP2, DPEP3, DUOX1, DUOX2, DUOXA1, DUOXA2,
DUS2, DUSP2, DXO, DYNC2I1, ECSCR, EDC4, EDDM3A, EDDM3B, EDNRA, EFCAB3, EFCAB8, EGFL8, EHMT2, EIF3D, EIF4EBP2, EIF4EBP3, ELAVL2, EML5, EMSY, ENKD1, ENTREP3, EPS15, ERBB2, ERBB4, ERICH2,
ERP29, ESRP2, ESYT2, FAHD2A, FAHD2B, FAM221B, FAM246A, FAM246B, FAM246C, FASTKD1, FBXL2, FBXL20, FBXO47, FDPS, FGF23, FIGNL1, FKBPL, FLNC, FLRT2, FOXRED2, FREM1, FZD8, GAD1, GALC, GARIN1A,
GARIN1B, GATM, GBA1, GBA2, GCLC, GDF5, GFOD2, GLB1, GLIPR2, GLMP, GNB5, GNE, GNG11, GNGT1, GNMT, GOLT1B, GON4L, GPANK1, GPAT2, GPR65, GPSM3, GRB10, GRB7, GRHPR, GRIP1,
GSDMA, HARS1, HARS2, HAS3, HBEGF, HCN3, HECTD4, HELB, HIC2, HILPDA, HINT2, HIVEP2, HLA-DQA1, HLA-DQA2, HLA-DQB1, HLA-DQB2, HLA-DRA, HLA-DRB1, HLA-DRB3, HLA-DRB4, HLA-DRB5, HNRNPC, HNRNPCL1, HNRNPCL2, HNRNPCL4,
HOXB1, HOXB2, HOXB3, HOXB4, HOXB5, HOXB6, HOXB7, HOXB8, HOXB9, HRCT1, HSPA1A, HSPA1B, HSPA1L, HTR1B, IAPP, IFT74, IGIP, IK, IKZF3, IMMT, IMPDH1, IMPG1, IPO7, IRAK3, IRF5,
ITGB3, ITPRIPL1, IZUMO3, KANSL1L, KCND2, KCNIP3, KCNK10, KCP, KDM3A, KHDC4, KIF3B, KIZ, KLC4, KLHDC3, KLHL22, KLHL31, KLHL33, KLHL41, KPNB1, KRT10, KRT12, KRT13, KRT14, KRT15, KRT16,
KRT17, KRT19, KRT20, KRT222, KRT23, KRT24, KRT25, KRT26, KRT27, KRT28, KRT32, KRT33A, KRT35, KRT36, KRT39, KRT40, KRT9, KRTAP1-1, KRTAP1-3, KRTAP1-4, KRTAP1-5, KRTAP16-1, KRTAP17-1, KRTAP2-1, KRTAP2-2,
KRTAP2-3, KRTAP2-4, KRTAP29-1, KRTAP3-1, KRTAP3-3, KRTAP4-1, KRTAP4-11, KRTAP4-12, KRTAP4-3, KRTAP4-5, KRTAP4-6, KRTAP4-7, KRTAP9-2, KRTAP9-3, KRTAP9-4, KRTAP9-6, KRTAP9-7, KRTAP9-8, KRTAP9-9, KYNU, LAMTOR2, LANCL1, LASP1, LCAT, LCTL,
LEO1, LLPH, LMNA, LONRF2, LRP1B, LRRC19, LRRC20, LRRC32, LRRC3C, LRRC46, LRRC73, LRRC74B, LSM2, LSM6, LST1, LTA, LTB, LY6G5B, LY6G5C, LY6G6C, LY6G6D, LY6G6F, LYSMD2, LZTR1, MAL,
MALL, MAP2K1, MAPK1, MAPK6, MAPKAPK5, MC4R, MEA1, MED1, MED15, MEI4, MELK, METTL17, METTL2A, METTL2B, METTL3, METTL5, MEX3A, MIEN1, MLIP, MPIG6B, MRPL10, MRPL2, MRPL35, MRPS5, MSH4,
MSH5, MSMP, MSTO1, MTLN, MYH9, MYL1, MYL4, MYO3B, MZB1, NAA25, NCAPG2, NCAPH, NCR3, NDRG2, NDUFA2, NEIL3, NELFE, NEU1, NEURL3, NEUROD2, NFATC3, NFE2L1, NFKBIL1, NIP7, NKIRAS1,
NKX2-2, NKX2-4, NMS, NODAL, NOL4L, NOTCH4, NPAS2, NPEPPS, NPFFR1, NPHP1, NPR2, NR1D2, NRDC, NRG2, NRIP3, NRN1L, NSUN7, NUTF2, OPN1SW, OR10G3, OR13J1, OR4M1, OR4M2, OR4M2B, OR4N2,
OR4N4, OR4N4C, OR5AU1, OR6S1, ORMDL3, OSBPL7, OSBPL9, OSGEP, OTOGL, P2RX6, PALD1, PAQR6, PARD6A, PARP11, PARP2, PAWR, PAX5, PBX2, PCDH17, PCDH9, PCGF2, PDF, PDYN, PEX3, PEX6,
PFDN1, PGAP3, PHETA1, PHOSPHO2, PI4KA, PIP4K2B, PIP4P1, PKLR, PLA2G15, PLAA, PLAGL2, PLXDC1, PMF1, PMF1-BGLAP, PNMT, PNP, PNPO, POFUT1, POLH, POLR1C, POU4F2, PPA1, PPARGC1A, PPIG, PPIL2,
PPM1F, PPP1R12A, PPP1R1B, PPP2R5D, PPT2, PRF1, PRMT7, PRMT8, PROB1, PROM2, PRPH2, PRR15L, PRRC2A, PRRT1, PRRT4, PSD2, PSKH1, PSMB10, PSMB3, PTCRA, PTK7, PTPN11, PTPN21, PTPRN2, PURA,
PYROXD1, RAB25, RAB2B, RAB3B, RABGGTB, RANBP10, RANBP2, RBFOX2, RBM47, RECK, RECQL, REEP1, RGP1, RHOH, RIMBP3, RIMBP3B, RIMBP3C, RIPOR1, RIT1, RMND5A, RNASE1, RNASE10, RNASE11, RNASE12, RNASE13,
RNASE2, RNASE3, RNASE6, RNASE9, RNF103, RNF103-CHMP3, RNF38, RNF5, RPE, RPEL1, RPGRIP1, RPL19, RPL23, RPL4, RPL6, RPL7L1, RRP36, RUSC1, RXFP4, SALL2, SAPCD1, SAR1A, SBF2, SCAF8, SCAMP3,
SCARF2, SCG3, SCRN2, SCUBE2, SDF2L1, SEMA4A, SERPIND1, SGPL1, SH2B3, SHF, SIRPA, SIRPB1, SIRPD, SIRPG, SIT1, SKAP1, SKIC2, SLC10A7, SLC12A4, SLC22A7, SLC23A1, SLC25A44, SLC28A2, SLC30A4, SLC35A4,
SLC35B3, SLC39A2, SLC44A4, SLC44A5, SLC7A4, SLC7A6, SLC7A6OS, SLCO1A2, SMAD6, SMARCE1, SMG5, SMIM33, SMPD3, SNAP29, SNAPC5, SNRNP200, SNTB2, SNX11, SORD, SP2, SP5, SP6, SPAAR, SPAG8, SPATA24,
SPATA7, SPX, SQOR, SRA1, SRF, SSB, SSR2, ST6GALNAC3, ST6GALNAC5, STAC2, STARD3, STARD7, STING1, STK35, SUN5, SUPT16H, SUSD5, SWAP70, SYT11, TANGO6, TBATA, TBCC, TBKBP1, TBX21, TCAP,
TEK, TEKT4, TENM3, TEP1, TERB2, TESK1, TFAP2A, TFPI2, THAP11, THAP12, THAP7, THRB, TIAM2, TIGAR, TIPIN, TJAP1, TLN1, TMBIM4, TMCO6, TMEM116, TMEM127, TMEM191B, TMEM191C, TMEM253, TMEM41B,
TMEM79, TMEM8B, TMOD2, TMOD3, TMPPE, TNF, TNPO3, TNXA, TNXB, TOP3B, TOX4, TPM2, TPPP2, TRAFD1, TRIM43, TRIM43B, TRIM49, TRIM49B, TRIM49C, TRIM49D1, TRIM49D2, TRIM51, TRIM51G, TRIM64, TRIM64B,
TRIM64C, TRIM71, TRIM77, TSACC, TSBP1, TSNAXIP1, TTBK1, TTC29, TTC39A, TTC5, TTC8, TUSC1, TXN2, TXNDC12, TYSND1, UBE2D2, UBE2L3, UBE2L5, UBQLN4, UBR3, UQCC1, UTP4, VARS1, VEGFC, VHL,
VPS4A, VWA7, WDR55, WEE1, WHR1, XPO5, XRN2, YDJC, YIPF3, YPEL1, YY1AP1, ZBTB12, ZC3H14, ZCCHC7, ZDHHC21, ZFP90, ZFYVE9, ZMAT2, ZNF143, ZNF2, ZNF219, ZNF248, ZNF25, ZNF318, ZNF827,
ZPBP2, ZWILCH

Gene list: PMC10245122-mmc4.xlsx-Genes In HS TADs-Table S4 Gene Lists Associated With Human-Specific A Compartments TADs And PEIs MAP3K14
Study: PMC10245122
